B cell, spleen
Homo sapiens, Human Reference Atlas ASCT+B tables

Located in: Splenic Cord
Organ: spleen
References: https://doi.org/10.1111/imm.12469; https://doi.org/10.1186/s13059-019-1906-x

Gene markers (3):
- CD19+
- CD79a+
- MS4A1+

Protein markers (1):
- CD20+
